chemokine (C-C motif) ligand 21 signaling pathway
Canis lupus familiaris, Gene Ontology annotations

The series of molecular signals initiated by the binding of the C-C chemokine CCL21 to its receptor on the surface of a target cell, and ending with the regulation of a downstream cellular process, e.g. transcription.

Identifier: GO:0038116
Synonyms: CCL21-mediated signaling pathway; chemokine (C-C motif) ligand 21 signalling pathway
Parent terms: is a chemokine-mediated signaling pathway
Child terms with annotated genes: CCL21-activated CCR7 signaling pathway (2)
Aspect: biological process
Evidence codes: IEA electronic annotation

Genes annotated directly (2):
- OXSR1 (oxidative stress responsive kinase 1): involved in, IEA
- WNK1 (WNK lysine deficient protein kinase 1): involved in, IEA

Further genes annotated to more specific terms (2):
- CCL21 (C-C motif chemokine ligand 21)
- CCR7 (C-C motif chemokine receptor 7)
